Organism: Xenopus tropicalis
Source: Alliance of Genome Resources disease annotations
Evidence codes: IEA electronic annotation

Associated genes (1):
- kcnn2 (potassium channel, calcium activated intermediate/small conductance subfamily N alpha, member 2): implicated via orthology, IEA based on KCNN2 (Hsa)

Disease: myoclonic dystonia 34
A dystonia characterized by childhood-onset dystonia primarily involving the hands and neck, with a fast tremor with superimposed myoclonus that has material basis in heterozygous mutation in the KCNN2 gene on chromosome 5q22.
Identifier: DOID:0060957
Synonyms: DYT34
Parent terms: is a autosomal dominant disease; is a myoclonic dystonia
